microRNA set: FABP7
Species: Homo sapiens
Database: miEAA, miRTarBase mature

microRNAs (7):
- hsa-miR-1224-3p
- hsa-miR-132-3p
- hsa-miR-16-1-3p
- hsa-miR-2114-3p
- hsa-miR-223-3p
- hsa-miR-4697-3p
- hsa-miR-6823-3p
